Organism: Drosophila melanogaster
Source: Alliance of Genome Resources disease annotations
Evidence codes: IEA electronic annotation

Associated genes (1):
- Ras85D (Ras oncogene at 85D): implicated via orthology, IEA based on KRAS (Hsa)

Disease: pancreatic mucinous cystadenoma
Identifier: DOID:7235
Synonyms: pancreatic mucinous cystic neoplasm
Parent terms: is a pancreatic cystadenoma
